Organism: Homo sapiens
Source: miEAA, NPInter precursor

microRNAs (1):
- hsa-mir-26a-1

microRNA set: HIAT1
